Organism: Danio rerio
Source: Alliance of Genome Resources disease annotations
Evidence codes: IEA electronic annotation

Associated genes (1):
- trappc14 (trafficking protein particle complex subunit 14): implicated via orthology, IEA based on TRAPPC14 (Hsa)

Disease: primary autosomal recessive microcephaly 25
A primary autosomal recessive microcephaly that has material basis in homozygous mutation in the MAP11 gene on chromosome 7q22.
Identifier: DOID:0051036
Synonyms: MCPH25
Parent terms: is a autosomal recessive primary microcephaly
